microRNA set: PPP1R2
Species: Homo sapiens
Database: miEAA, NPInter precursor

microRNAs (2):
hsa-mir-320a, hsa-mir-210
